EOMES
Homo sapiens, miEAA, TransmiR Transcription factors precursor

microRNAs (183):
hsa-let-7a-2, hsa-let-7a-3, hsa-let-7b, hsa-let-7c, hsa-mir-100, hsa-mir-10396a, hsa-mir-10397, hsa-mir-103a-1, hsa-mir-10526, hsa-mir-1200, hsa-mir-1203, hsa-mir-1207, hsa-mir-12113, hsa-mir-12132, hsa-mir-12135, hsa-mir-122, hsa-mir-122b, hsa-mir-1233-1, hsa-mir-1243, hsa-mir-1248, hsa-mir-1252, hsa-mir-1255a, hsa-mir-1256, hsa-mir-125b-1, hsa-mir-125b-2,
hsa-mir-1279, hsa-mir-1290, hsa-mir-1302-5, hsa-mir-130a, hsa-mir-130b, hsa-mir-135a-2, hsa-mir-143, hsa-mir-145, hsa-mir-1908, hsa-mir-193a, hsa-mir-22, hsa-mir-2909, hsa-mir-301b, hsa-mir-302a, hsa-mir-302b, hsa-mir-302c, hsa-mir-302d, hsa-mir-30a, hsa-mir-30e, hsa-mir-3119-2, hsa-mir-3145, hsa-mir-3146, hsa-mir-3156-2, hsa-mir-3156-3, hsa-mir-3173,
hsa-mir-3180-1, hsa-mir-3180-2, hsa-mir-3180-4, hsa-mir-3190, hsa-mir-3191, hsa-mir-32, hsa-mir-326, hsa-mir-345, hsa-mir-3529, hsa-mir-3615, hsa-mir-3648-2, hsa-mir-3650, hsa-mir-3651, hsa-mir-3658, hsa-mir-3659, hsa-mir-367, hsa-mir-3680-2, hsa-mir-371a, hsa-mir-372, hsa-mir-373, hsa-mir-378h, hsa-mir-4260, hsa-mir-4262, hsa-mir-4296, hsa-mir-4300,
hsa-mir-4302, hsa-mir-4325, hsa-mir-4329, hsa-mir-4435-1, hsa-mir-4435-2, hsa-mir-4448, hsa-mir-4452, hsa-mir-4454, hsa-mir-4472-2, hsa-mir-4477b, hsa-mir-4485, hsa-mir-4487, hsa-mir-4519, hsa-mir-4522, hsa-mir-4527, hsa-mir-4534, hsa-mir-4641, hsa-mir-4646, hsa-mir-4652, hsa-mir-4654, hsa-mir-4662a, hsa-mir-4683, hsa-mir-4699, hsa-mir-4704, hsa-mir-4713,
hsa-mir-4724, hsa-mir-4726, hsa-mir-4727, hsa-mir-4728, hsa-mir-4734, hsa-mir-4763, hsa-mir-4764, hsa-mir-4770, hsa-mir-5011, hsa-mir-5087, hsa-mir-5088, hsa-mir-5092, hsa-mir-5194, hsa-mir-548ao, hsa-mir-548d-1, hsa-mir-548f-1, hsa-mir-548f-2, hsa-mir-548h-2, hsa-mir-548n, hsa-mir-556, hsa-mir-557, hsa-mir-5579, hsa-mir-5582, hsa-mir-5584, hsa-mir-561,
hsa-mir-5688, hsa-mir-5690, hsa-mir-597, hsa-mir-603, hsa-mir-604, hsa-mir-6068, hsa-mir-607, hsa-mir-6073, hsa-mir-6077, hsa-mir-6080, hsa-mir-6124, hsa-mir-6132, hsa-mir-617, hsa-mir-623, hsa-mir-624, hsa-mir-628, hsa-mir-646, hsa-mir-6511a-1, hsa-mir-6512, hsa-mir-6514, hsa-mir-664b, hsa-mir-6715a, hsa-mir-6730, hsa-mir-6754, hsa-mir-6757,
hsa-mir-6769b, hsa-mir-6770-1, hsa-mir-6775, hsa-mir-6791, hsa-mir-6815, hsa-mir-6827, hsa-mir-6828, hsa-mir-6863, hsa-mir-6866, hsa-mir-6870, hsa-mir-6871, hsa-mir-6874, hsa-mir-6878, hsa-mir-708, hsa-mir-7106, hsa-mir-7107, hsa-mir-760, hsa-mir-764, hsa-mir-766, hsa-mir-7706, hsa-mir-8066, hsa-mir-8082, hsa-mir-8086, hsa-mir-874, hsa-mir-9-1,
hsa-mir-921, hsa-mir-938, hsa-mir-9718, hsa-mir-9851, hsa-mir-9898, hsa-mir-9983, hsa-mir-9986, hsa-mir-99a
